Relations of Homo sapiens P2RY12 in curated interaction databases, through Pathway Commons

P2RY12 interacts with ACAD9 (IntAct/BioGRID) [PMID 26186194, 28514442]; ACP2 (IntAct/BioGRID) [PMID 26186194, 28514442]; ALG10 (BioGRID) [PMID 26186194]; APOB (IntAct/BioGRID) [PMID 26186194, 28514442]; ARL10 (IntAct/BioGRID) [PMID 26186194, 28514442]; ARL6IP5 (IntAct/BioGRID) [PMID 26186194, 28514442]; ATP5F1B (IntAct/BioGRID) [PMID 26186194, 28514442, 33961781]; ATP5PB (IntAct/BioGRID) [PMID 26186194, 28514442, 33961781]; ATP5PD (IntAct/BioGRID) [PMID 28514442]; BLVRA (IntAct/BioGRID) [PMID 28514442, 33961781]; BRI3BP (BioGRID) [PMID 26186194]; C19orf25 (IntAct/BioGRID) [PMID 26186194, 28514442, 33961781]; CAV1 (IntAct/BioGRID) [PMID 26186194, 28514442, 33961781]; CERS5 (IntAct/BioGRID) [PMID 26186194, 28514442, 33961781]; CERS6 (IntAct/BioGRID) [PMID 26186194, 28514442, 33961781]; CMTM6 (BioGRID) [PMID 26186194]; CRELD1 (IntAct/BioGRID) [PMID 26186194, 28514442, 33961781]; DDX20 (BioGRID) [PMID 26186194]; DYM (IntAct/BioGRID) [PMID 26186194, 28514442]; EBP (IntAct/BioGRID) [PMID 26186194, 28514442, 33961781]; ECSIT (IntAct/BioGRID) [PMID 26186194, 28514442, 33961781]; FITM2 (IntAct/BioGRID) [PMID 28514442, 33961781]; GEMIN4 (BioGRID) [PMID 26186194]; GEMIN6 (IntAct/BioGRID) [PMID 26186194, 28514442]; GEMIN8 (IntAct/BioGRID) [PMID 26186194, 28514442, 33961781].
P2RY12 interacts with GNAI2 (HPRD) [PMID 8554519]; GOLGA5 (IntAct/BioGRID) [PMID 26186194, 28514442, 33961781]; GOLPH3 (IntAct/BioGRID) [PMID 26186194, 28514442, 33961781]; GPR89A (IntAct/BioGRID) [PMID 26186194, 28514442, 33961781]; GPR89B (BioGRID) [PMID 26186194, 28514442, 33961781]; IPO11 (BioGRID) [PMID 26186194]; ITPR2 (IntAct/BioGRID) [PMID 26186194, 28514442, 33961781]; KIAA2013 (IntAct/BioGRID) [PMID 26186194, 28514442, 33961781]; LGALS3 (BioGRID) [PMID 26186194]; LMBR1 (IntAct/BioGRID) [PMID 26186194, 28514442, 33961781]; MFSD8 (IntAct/BioGRID) [PMID 26186194, 28514442, 33961781]; MRS2 (IntAct/BioGRID) [PMID 26186194, 28514442, 33961781]; MT-CO1 (IntAct/BioGRID) [PMID 26186194, 28514442]; MT-ND1 (IntAct/BioGRID) [PMID 26186194, 28514442]; NME2P1 (IntAct/BioGRID) [PMID 26186194, 28514442, 33961781]; PALS2 (BioGRID) [PMID 26186194]; PTDSS2 (IntAct/BioGRID) [PMID 28514442]; PTRHD1 (IntAct/BioGRID) [PMID 28514442, 33961781]; RFT1 (BioGRID) [PMID 26186194]; RMND1 (BioGRID) [PMID 26186194]; RNF170 (IntAct/BioGRID) [PMID 26186194, 28514442, 33961781]; SAAL1 (BioGRID) [PMID 26186194]; SACM1L (IntAct/BioGRID) [PMID 26186194, 28514442, 33961781]; SLC30A7 (BioGRID) [PMID 26186194]; SLC39A1 (IntAct/BioGRID) [PMID 26186194, 28514442].
P2RY12 interacts with SLC5A3 (IntAct/BioGRID) [PMID 26186194, 28514442, 33961781]; TM9SF3 (IntAct/BioGRID) [PMID 28514442, 33961781]; TMEM161B (IntAct/BioGRID) [PMID 26186194, 28514442, 33961781]; TMEM164 (IntAct/BioGRID) [PMID 26186194, 28514442, 33961781]; TMPPE (IntAct/BioGRID) [PMID 26186194, 28514442, 33961781]; TNPO3 (IntAct/BioGRID) [PMID 26186194, 28514442, 33961781]; TSPAN15 (IntAct/BioGRID) [PMID 26186194, 28514442, 33961781]; TTC39A (IntAct/BioGRID) [PMID 26186194, 28514442, 33961781]; TTYH3 (IntAct/BioGRID) [PMID 26186194, 28514442, 33961781]; VKORC1L1 (BioGRID) [PMID 26186194]; XPO4 (IntAct/BioGRID) [PMID 26186194, 28514442, 33961781]; YIPF3 (IntAct/BioGRID) [PMID 26186194, 28514442, 33961781].